# 15755681-SuppTable2

Organism: Homo sapiens
Source: Harmonizome dataset GeneSigDB Published Gene Signatures
Set type: PubMedID
Association: gene-PubMedID associations by PubMedID of publication reporting gene signature
Measurement: association by data aggregation

Genes (40):
AKAP11, ATM, ATP2C1, BAG4, BCL2, BCL3, CD3D, CD79B, CDC25B, CDC42, CDK10, CHST4, COX15, CR2, DAXX, E2F4, E2F5, EGF, GABPB1, GZMA, HSPA1A, HSPA1L, ICAM1, IL1R2, IL2RG,
MSH2, NFATC3, NR1D1, POLR2H, PPP3CB, PRKDC, RAB29, RASSF1, RBBP4, RGS14, RIPK2, RPA1, STIP1, TGFB1, TOP2A

Study: PMID:15755681
Link: http://genesigdb.org/genesigdb/signaturedetail.jsp?signatureId=15755681-SuppTable2
